Gene list: hypertrophic cardiomyopathy
Species: Homo sapiens
Database: Harmonizome dataset GWASdb SNP-Disease Associations
Description: A form of CARDIAC MUSCLE disease, characterized by left and/or right ventricular hypertrophy (HYPERTROPHY, LEFT VENTRICULAR; HYPERTROPHY, RIGHT VENTRICULAR), frequent asymmetrical involvement of the HEART SEPTUM, and normal or reduced left ventricular volume. Risk factors include HYPERTENSION; AORTIC STENOSIS; and gene MUTATION; (FAMILIAL HYPERTROPHIC CARDIOMYOPATHY).. A condition in which the myocardium is hypertrophied without an obvious cause. The hypertrophy is generally asymmetric and may be associated with obstruction of the ventricular outflow tract. (Experimental Factor Ontology, EFO_0000538)
Link: http://jjwanglab.org/gwasdb/gwasdb2/gwasdb2/go_trait/DOID:11984
Set type: disease
Association: gene-disease associations by manual GWAS curation
Measurement: genetic association by data aggregation from genome-wide association and other genetic association studies

Genes (63):
- RYR1 (ryanodine receptor 1)
- COL17A1 (collagen type XVII alpha 1 chain)
- ESRRG (estrogen related receptor gamma)
- LMNTD2 (lamin tail domain containing 2)
- RAF1 (Raf-1 proto-oncogene, serine/threonine kinase)
- FGF1 (fibroblast growth factor 1)
- DYNC2H1 (dynein cytoplasmic 2 heavy chain 1)
- WWOX (WW domain containing oxidoreductase)
- CNKSR3 (CNKSR family member 3)
- LDLRAD3 (low density lipoprotein receptor class A domain containing 3)
- EXT1 (exostosin glycosyltransferase 1)
- PAIP2B (poly(A) binding protein interacting protein 2B)
- ZNF204P (zinc finger protein 204, pseudogene)
- RBMS3 (RNA binding motif single stranded interacting protein 3)
- FBXL18 (F-box and leucine rich repeat protein 18)
- DYSF (dysferlin)
- PHF11 (PHD finger protein 11)
- SCN11A (sodium voltage-gated channel alpha subunit 11)
- MARCHF1 (membrane associated ring-CH-type finger 1)
- AKAP6 (A-kinase anchoring protein 6)
- TDP2 (tyrosyl-DNA phosphodiesterase 2)
- DNAJC7 (DnaJ heat shock protein family (Hsp40) member C7)
- SHISA9 (shisa family member 9)
- ARMC2 (armadillo repeat containing 2)
- NCAM2 (neural cell adhesion molecule 2)
- APCDD1L (APC down-regulated 1 like)
- CTNNA3 (catenin alpha 3)
- NRP1 (neuropilin 1)
- KCNB2 (potassium voltage-gated channel subfamily B member 2)
- CALCR (calcitonin receptor)
- SCARA3 (scavenger receptor class A member 3)
- SOX5 (SRY-box transcription factor 5)
- DPYD (dihydropyrimidine dehydrogenase)
- EPB41L4A (erythrocyte membrane protein band 4.1 like 4A)
- SLC35F3 (solute carrier family 35 member F3)
- MCTP2 (multiple C2 and transmembrane domain containing 2)
- SEZ6L (seizure related 6 homolog like)
- LOC145845 (uncharacterized LOC145845)
- BMERB1 (bMERB domain containing 1)
- NELL1 (neural EGFL like 1)
- ROBO2 (roundabout guidance receptor 2)
- PPP6R1 (protein phosphatase 6 regulatory subunit 1)
- XDH (xanthine dehydrogenase)
- CHN2 (chimerin 2)
- PPARD (peroxisome proliferator activated receptor delta)
- ERBB4 (erb-b2 receptor tyrosine kinase 4)
- PLCG2 (phospholipase C gamma 2)
- CDHR5 (cadherin related family member 5)
- MPZL1 (myelin protein zero like 1)
- LINC02873 (long independently transcribed non-coding RNA 2873)
- SPATA17 (spermatogenesis associated 17)
- LHFPL3 (LHFPL tetraspan subfamily member 3)
- RASSF8 (Ras association domain family member 8)
- CDH18 (cadherin 18)
- TMEM258 (transmembrane protein 258)
- GLRX3 (glutaredoxin 3)
- PSORS1C3 (psoriasis susceptibility 1 candidate 3)
- DCDC2 (doublecortin domain containing 2)
- COL25A1 (collagen type XXV alpha 1 chain)
- KCNIP4 (potassium voltage-gated channel interacting protein 4)
- FHIT (fragile histidine triad diadenosine triphosphatase)
- LIN7A (lin-7 cell polarity scaffold A)
- FADS2 (fatty acid desaturase 2)
